Organism: Homo sapiens
Source: ChEA3, GTEx co-expression library
Content: the 300 genes whose expression follows the factor's most closely across GTEx samples

Co-expressed genes (299):
LINC00682, TLX2, CHRNA3, SLC18A1, DBH, PHOX2A, TH, PNMT, RET, SLC6A2, TAFA3, SMIM28, FEV, VWA5B2, HAND2, HAND2-AS1, MAB21L2, VIP, HOXB-AS3, HAND1, PRPH, NKX3-2, TACR2, TPBGL, PLA2G2C,
NKX2-3, NTRK1, SAXO6, EPHA8, KCNG4, CHGA, FOXP2, ROR2, NTSR1, MIR1224, ACTG2, LINC01475, FENDRR, RNF150, DRGX, ATP2B4, FOXF1, LINC01798, GLP2R, RTL1, BAG2, NT5DC3, TSPAN11, RFX6, PBX3,
ANKFY1, LINC01778, LINC01797, CYB561, HOXB3, CHRNA7, MYLK, GJC1, PGM5, CHRM2, PTGFRN, MYL6, CNN1, BMP3, SYNM, SPOP, PLEKHO1, SEMA3A, DDR2, CACNA1H, CDK8, CHRNB4, CCDC69, HOXB2, C1orf226,
SMTN, SLC5A7, NME4, TIPE1, CHRNA5, LIMS2, KLHL23, NRP2, MEIS1, GALR2, BTC, TBC1D1, SYDE2, ZACN, EML1, GUCY1A1, HOXB4, DIABLO, ZNF219, NPY, MID1, GRIK1, CACNA1C, ABL1, LINC02135,
KCNMA1, KLHDC8B, MRGPRF, JAZF1, LBR, TES, DCP1B, CAB39L, ILK, KCNQ4, EPHA7, SERTAD4-AS1, STON1, RAB23, TSPAN2, PTBP2, LRRC3-DT, SLMAP, PENK, MYH11, DES, PDZRN3, PRUNE2, SVIL, CSRP1,
CCL11, KCNMB1, CCDC9B, KIZ, ITGA1, GALR1, PNCK, TGFB1I1, LINC01799, PDZRN4, NPY4R, KCTD3, TEAD3, SAE1, PDLIM7, HEPH, RAP1A, PGM5-AS1, CARTPT, LINC02268, CCND2, SSC5D, FZD7, DPT, LRCH2,
EMILIN1, PDE9A, SRF, UBE2Q2, GREM2, JCAD, CYP11A1, INAFM2, HOXD13, BMPR1A, PPP1R12B, CILK1, HOXB5, HMCN2, MYL9, KANK2, PARVA, LINC01581, DENND2B, HDAC4, CALD1, MYOCD, TSPAN18, RASSF3, RBBP7,
ALK, DLK1, METTL24, MLXIP, MEIS2, FBXL22, STON1-GTF2A1L, USP12, PLA2G4A, HTR2B, LINC01082, ARHGEF25, SUPT20HL1, PLXNB3, PIRT, TTC23, PALLD, UBXN10, DDC-AS1, ANTXR2, FOXF2, KCNH2, GNG8, PRICKLE2, PRIMA1,
HCRTR1, SYT10, PTGS1, GOLPH3, LINC01264, STAR, FXYD6, PBX1, SCMH1, TMEM252, ACTN1, ANKS1A, PPP1R12C, ATF4, ARHGEF26, SEMA3C, MBD5, AS3MT, NXN, DIP2C, NGB, UCN3, ZEB1, COL24A1, ANGPTL1,
ALAS1, RANBP3, CYP17A1, KIF26A, DIXDC1, GTF2A1L, CNGA3, NOX3, F2RL2, ZC4H2, SPTSSA, DIP2C-AS1, DHX35, VEZF1, RAMP1, CORO1C, CC2D2A, SEPTIN6, PDLIM4, ABCB1, TOX, RDX, PPP1R12A, FLRT1, GEM,
WWTR1, DCHS1, MANBAL, RRP8, KCNK3, ARRDC4, NPBWR2, AKR1B1, AKT1, STARD13, SLC29A1, FBXO9, CHRM3, ARMC9, COMMD6, SETD1B, TMEM35A, CHGB, HTR3A, SYNPO2, MXRA7, CBY1, QRFP, ECE1, TRMT61A,
MAMDC2, SORBS1, HOXD12, BCHE, REEP1, RARRES2, ABCA1, P3H2, MEIS1-AS2, DVL3, CYP11B1, WNT9A, SACK1D, TOR1AIP1, SLC2A8, LINC01807, KLHL42, TPM1, TIMM10B, CAMK2G, ATL2, PDE3B, MRGPRD, VCL

Transcription factor: PHOX2B (paired like homeobox 2B)
